Relations of Homo sapiens PMS2P5 in MSigDB transcription factor motif sets, through Pathway Commons

PMS2P5 has its expression controlled by GATA1; GATA3; LMO2; STAT5A; ZEB1.